Organism: Homo sapiens
Source: Harmonizome dataset DisGeNET Gene-Phenotype Associations
Set type: phenotype
Association: gene-phenotype associations curated from genetic association studies
Measurement: genetic association by data aggregation from genome-wide association and other genetic association studies

Genes (150):
RB1CC1, JAK2, EGFR, CYP2A6, TGFBR2, AKT1, KIT, CDH1, CBL, PAX6, ASCC1, BCR, ZFHX3, SLC67A1, BCL10, MTOR, RB1, PDGFRA, PALB2, HMMR, LPP, WWOX, NR4A3, ERBB2, FLT3,
KRAS, EWSR1, CBFB, MLLT10, MXI1, SF3B1, ESR1, LIG4, MLH3, PTPN11, OPCML, BRAF, BUB1B, C1GALT1C1, MLF1, CHIC2, FOXO1, MPL, NSD1, PPM1D, PDCD10, DLC1, MYC, GPC3, AR,
NF1, CEBPA, FLCN, IGF2, CDC73, MSH6, CCND1, ERCC6, SSX1, SMAD4, PPP2R1B, KLF6, TP53, PHB1, THPO, MAP3K8, DCC, IRF1, XRCC3, CTHRC1, SH2B3, BRIP1, PDGFRL, MET, STK11,
TET2, EP300, PTEN, NRAS, MINPP1, PIK3CA, SMARCB1, ATM, CASP10, TFE3, NPM1, ASXL1, PIGA, NUP214, SRGAP1, HRAS, AXIN1, ABL1, SSX2, FGFR2, ASPSCR1, AIP, PAX3, SH3GL1, WT1,
RPS14, KIF1B, PLAG1, TSC1, CTNNB1, TSC2, FASLG, CASP8, MAD1L1, GNAS, GPC4, NEK9, LZTS1, POU6F2, NUMA1, BRCA2, AXIN2, CREB1, CALR, PAX7, ARHGAP26, BUB1, ARMC5, MSH3, MSR1,
TERT, APC, RUNX1, TAF15, BARD1, PRKN, RAD54L, RAD51, ETV6, DNMT3A, HMGA2, PICALM, NF2, CHEK2, IGF2R, NQO2, FGFR3, RNF6, PIGT, BRCA1, MUTYH, IDH1, SRC, GATA2, RARA

Set: Somatic Mutation
Link: https://www.disgenet.org/browser/0/1/0/C0544886
